Organism: Caenorhabditis elegans
Source: Alliance of Genome Resources curated wild-type expression

Genes expressed here (3):
- ceh-37 (Homeobox domain-containing protein;Homeobox protein ceh-37): (Nematoda Life Stage, in situ reporter) PMID:26024448
- egl-18 (Putative transcription factor egl-18): (Nematoda Life Stage, in situ reporter) PMID:11532911
- elt-6 (Transcription factor elt-6): (Nematoda Life Stage, in situ reporter) PMID:11532911

Structure: ABarpaa
embryonic cell
Identifier: WBbt:0006276
Parent terms: is a embryonic cell
